GO term: TRIF-dependent toll-like receptor signaling pathway
Species: Bos taurus
Database: Gene Ontology annotations
Description: The series of molecular signals initiated by a ligand binding to a toll-like receptor where the TRIF adaptor mediates transduction of the signal. Toll-like receptors directly bind pattern motifs from a variety of microbial sources to initiate an innate immune response.
Identifier: GO:0035666
Synonyms: Toll/IL-1 receptor (TIR) domain-containing adaptor-dependent TLR signaling pathway; TRIF-dependent TLR signaling pathway; TRIF-dependent toll-like receptor signalling pathway
Parent terms: is a MyD88-independent toll-like receptor signaling pathway
Aspect: biological process
Evidence codes: IBA biological aspect of ancestor; IEA electronic annotation; ISS sequence or structural similarity

Genes annotated directly (5):
- CD274 (CD274 molecule): involved in, IEA
- IRF3 (interferon regulatory factor 3): involved in, ISS
- TICAM1 (TIR domain containing adaptor molecule 1): involved in, IEA; IBA
- TICAM2 (TIR domain containing adaptor molecule 2): involved in, IEA; IBA
- TLR6 (toll like receptor 6): involved in, IEA
